CDP reductase activity
Candida albicans SC5314, Gene Ontology annotations

Catalysis of the reaction: dCDP + thioredoxin disulfide + H2O = CDP + thioredoxin.

Identifier: GO:0051063
Parent terms: is a ribonucleoside-diphosphate reductase activity, thioredoxin disulfide as acceptor
Aspect: molecular function
Evidence codes: IEA electronic annotation

Genes annotated directly (2):
- RNR1 (ribonucleotide-diphosphate reductase subunit): contributes to, IEA
- RNR21 (ribonucleotide-diphosphate reductase subunit): contributes to, IEA
